Set: MAP4K2
Species: Homo sapiens
Database: Harmonizome dataset Pathway Commons Protein-Protein Interactions
Description: mitogen-activated protein kinase kinase kinase kinase 2. The protein encoded by this gene is a member of the serine/threonine protein kinase family. Although this kinase is found in many tissues, its expression in lymphoid follicles is restricted to the cells of germinal centre, where it may participate in B-cell differentiation. This kinase can be activated by TNF-alpha, and has been shown to specifically activate MAP kinases. This kinase is also found to interact with TNF receptor-associated factor 2 (TRAF2), which is involved in the activation of MAP3K1/MEKK1. Alternative splicing results in multiple transcript variants. [provided by RefSeq, Apr 2015] (NCBI Entrez Gene Database, 5871)
Link: http://www.ncbi.nlm.nih.gov/gene/5871
Set type: interacting protein
Association: protein-protein associations from low-throughput or high-throughput protein-protein interaction data
Measurement: association by data aggregation

Genes (240):
AAK1, ABL1, ABL2, ACAD11, ACOX3, ACTB, ACTN4, ACVR1, ACVR1B, ACVR2B, ADAM28, ADCK1, ADK, AFF4, AHRR, ALDOA, ALK, ALPK3, ANAPC5, ANAPC7, ANP32A, ANXA2, AP2A1, AP2B1, AP2M1,
ARAF, ATAD3B, ATF2, ATM, ATP5F1A, ATP5F1B, ATP5F1C, ATR, AURKA, AURKB, AXL, AZI2, BCR, BLK, BMP2K, BMPR1A, BRAF, BRD3, BRD4, BTK, C2CD5, CAD, CAMK2A, CAMK2B, CAMK2D,
CAMK2G, CAMKK2, CCNH, CDK1, CDK12, CDK13, CDK2, CDK3, CDK5, CDK7, CDK9, CLK1, COQ8A, CRADD, CSK, CSNK1A1, CSNK1A1L, CSNK1D, CSNK1E, CSNK1G1, CSNK1G2, CSNK1G3, CSNK2A1, CSNK2A2, CSNK2B,
DCK, DCTPP1, DDR1, DEFB1, DOK1, DOK2, DYRK1A, EIF2AK1, EIF2AK4, EIF3J, EPHA2, EPHA5, EPHA7, EPHB1, EPHB2, EPHB3, EPHB4, FER, FES, FGFR1, FGR, FRYL, FYN, G3BP1, GAK,
GAPVD1, GFPT1, GRAMD1A, GSK3A, GSK3B, HCK, HIPK1, HNRNPA2B1, HNRNPU, HRNR, HSP90AA1, HSP90AB1, IGF1R, IKBKE, INPPL1, INSR, IRAK1, JAK1, JAK2, KIT, LIMK1, LIMK2, LSM14A, LYN, MAP2K2,
MAP2K4, MAP3K1, MAP3K11, MAP3K2, MAP3K3, MAP3K4, MAP3K5, MAP4K3, MAP4K5, MAPK1, MAPK10, MAPK14, MAPK15, MAPK3, MAPK6, MAPK9, MARK1, MARK2, MARK3, MARK4, MELK, MERTK, MLLT1, MNAT1, MST1R,
MTOR, NACAD, NCK2, NEK11, NEK9, NLK, NQO2, NTRK1, NUAK1, PAK4, PDE4A, PDHA1, PDPK1, PHKG2, PIK3C2A, PIP4K2C, PKM, PKMYT1, PKN1, PKN3, PLK1, PLK4, POT1, PRDX4, PRH2,
PRKAA1, PRKAB1, PRKAB2, PRKCA, PRKCB, PRKCD, PRKCG, PRKCQ, PRKD2, PRKDC, PTK2, PTK2B, PTPN18, RAB8A, RIPK1, RIPK2, ROCK2, RPS6KA1, RPS6KA2, RPS6KA3, RPS6KA4, RPS6KA6, SACK1A, SEC16A, SERPINA4,
SGK1, SHC1, SIK2, SIK3, SLK, SNRNP35, SPEG, SRC, SRRM2, SSB, STK16, STK4, SYK, TANK, TAOK1, TAOK3, TBK1, TBKBP1, TEC, TESK2, TGFBR1, TMEM94, TMX1, TNF, TNFRSF14,
TNFRSF1A, TNIK, TNK1, TNK2, TRADD, TRAF2, TRIM28, TTN, TUBA1B, TYK2, UBC, ULK3, WEE1, XRCC6, YES1
